Set: pyloric mucosa
Species: Homo sapiens
Database: Harmonizome dataset TISSUES Text-mining Tissue Protein Expression Evidence Scores
Set type: tissue
Association: protein-tissue associations from automated text-mining of biomedical literature
Measurement: association by text-mining

Genes (45):
GAST, CBLIF, CAPN9, PRB2, ODC1, MUC6, TFF2, SST, TFF1, LGALS7, MUC5B, PGC, CHGA, KLHL17, TFF3, MUC2, CHPF, DPP7, SLC15A1, ITGB7, SPINK1, A4GNT, IFT122, HMOX2, PTGS1,
PPY, LYZ, H3-7, TRPA1, H3-3B, H3-3A, SSTR2, SPTA1, GRP, SI, KLK1, LAMB2, CA1, IRF6, ENO2, SYP, MLN, CBL, DDC, CDX2
